Organism: Homo sapiens
Source: miEAA, GO Annotations indirect mature

microRNAs (6):
- hsa-let-7a-5p
- hsa-let-7c-5p
- hsa-miR-17-5p
- hsa-miR-18a-3p
- hsa-miR-26b-5p
- hsa-miR-769-5p

microRNA set: Golgi calcium ion homeostasis (GO:0032468)
